Organism: Homo sapiens
Source: HGNC gene groups

Members (3):
- MGMT (O-6-methylguanine-DNA methyltransferase)
- TRMO (tRNA methyltransferase O)
- AMT (aminomethyltransferase)

Gene group: Methyltransferases with unique structures
Identifier: HGNC group 3581
Parent terms: subgroup of Methyltransferase families grouped by structure
